Set: TG(20:4(8Z,11Z,14Z,17Z)/22:2(13Z,16Z)/20:5(5Z,8Z,11Z,14Z,17Z))
Species: Homo sapiens
Database: Harmonizome dataset HMDB Metabolites of Enzymes
Link: http://www.hmdb.ca/metabolites/HMDB55637
Set type: metabolite
Association: protein-metabolite associations by manual literature curation
Measurement: association by literature curation

Genes (34):
APOA1 APOA4 APOA5 APOB APOC3 APOE CD36 CEL CES1 CETP CPT1A CPT1B CPT2 DGAT1 DGAT2 LIPA LIPC LIPE LIPF LIPG LPL MGLL MOGAT1 MOGAT2 MOGAT3
MTTP P4HB PLB1 PNLIP PNLIPRP1 PNLIPRP2 PNPLA3 PNPLA4 SLC27A1
